# chr5 173303730 173347536

Organism: Homo sapiens
Source: miEAA, miRBase Cluster precursor

microRNAs (2):
- hsa-mir-12118
- hsa-mir-8056
